Organism: Mus musculus
Source: miEAA, GO Annotations indirect mature

microRNAs (1):
mmu-miR-340-5p

microRNA set: peptide amidation (GO:0001519)
